Organism: Homo sapiens
Source: Harmonizome
Disease-gene interactions from manually curated literature

ARNT, KRT8, LCN2, POR (Mycoses)
PTGS1 (Sleep Deprivation)
SOD2, IFNG, IL10 (Radiation Injuries)
MYH8 (Carney Complex Variant)
ETHE1 (Ethylmalonic encephalopathy)
PTEN (Lipoma; A benign, usually painless, well-circumscribed lipomatous tumor composed of adipose tissue. (Experimental Factor Ontology, EFO_0000759))
SCN1B (Brugada Syndrome 5)
RHO (Retinitis Pigmentosa 4)
KRT14 (Dermatopathia pigmentosa reticularis)
FBXO7 (Pallidopyramidal syndrome)
AIRE (Candidiasis; An opportunistic mycosis that involves fungal infection of the mouth, throat, skin, scalp, vagina, fingers, nails, bronchi, lungs, heart and brain by Candida species, of which Candida albicans is the most common. Systemic Candida infections are usually confined to severely immunocompromised persons. (Human Disease Ontology, DOID_1508))
OPRK1 (Colic)
HES1, TSC1, TSC2, JAG2, VEGFD (Lymphangioleiomyomatosis)
FBN1, ADAMTS10 (Weill-Marchesani Syndrome; An autosomal genetic disease characterized by short stature, bachycephaly and other facial abnormalities, brachydactyly, joint stiffness and distinctive ocular abnormalities. (Human Disease Ontology, DOID_0050475))
MFRP (Nanophthalmos 2)
KRT1, KRT10 (Ichthyosis, Cyclic, with Epidermolytic Hyperkeratosis)
PTGIS, NPPA, TFAP2B, TRAF1, AGTR1 (Ductus Arteriosus, Patent)
DCXR (Pentosuria; Pentosuria is an inborn error of metabolism which is characterized by the excretion of 1 to 4 g of the pentose L-xylulose in the urine per day. (Orphanet Rare Disease Ontology, Orphanet_2843))
CFP, SLC11A1, C9 (Meningitis, Meningococcal)
DER22T8-22 (SUPERNUMERARY DER(22)t(8)
ATXN10 (Spinocerebellar Ataxia 10)
FLNB (Spondylocarpotarsal synostosis; Spondylocarpotarsal synostosis (SCT) syndrome is a skeletal dysplasia clinically characterized by postnatal progressive vertebral fusions frequently manifesting as block vertebrae, contributing to an undersized trunk and a disproportionate short stature, scoliosis, lordosis, carpal and tarsal synostosis, with club feet and a mild facial dysmorphism. (Orphanet Rare Disease Ontology, Orphanet_3275))
IDH2, IDH1, PTEN, VEGFA (Hemangioma; A cell type benign neoplasm that has_physical_basis_in endothelial cells that line blood vessels and is characterised by increased number of normal or abnormal vessels filled with blood. (Human Disease Ontology, DOID_255))
ACVR1 (Myositis Ossificans; A myositis that is accompanied by ossification of muscle tissue or bony deposits in the muscles. (Human Disease Ontology, DOID_668))
ZIC3 (Dextrocardia)
ERCC2 (Sunburn; An injury to the skin causing erythema, tenderness, and sometimes blistering and resulting from excessive exposure to the sun. The reaction is produced by the ultraviolet radiation in sunlight. (Experimental Factor Ontology, EFO_0003958))
SCN9A, SCN8A, CXCL8 (Neuralgia, Postherpetic)
GLDC, AMT, GCSH (Hyperglycinemia, Nonketotic)
ITK (Lymphoproliferative Syndrome, Ebv-Associated, Autosomal, 1)
FREM1 (Bifid nose; Visually assessable vertical indentation, cleft, or depression of the nasal bridge, ridge and tip. (Human Phenotype Ontology, HP_0011803))

Collection: CTD Gene-Disease Associations
